Organism: Homo sapiens
Source: CellMarker 2.0
Tissue: Medial ganglionic eminence
Condition: normal

Marker genes (2):
- NKX2-1 (NK2 homeobox 1): experiment (PMID 34737447)
- LHX6 (LIM homeobox 6): experiment (PMID 34737447)

Cell type: Medial ganglionic eminence precursor cell, Medial ganglionic eminence
Papers: Interneuron origin and molecular diversity in the human fetal brain. Nature neuroscience 2021 (PMID 34737447)
